Organism: Saccharomyces cerevisiae S288C
Source: Saccharomyces Genome Database phenotype annotations

Genes whose perturbation gives this phenotype (2):
- UGA1 (4-aminobutyrate transaminase): null, classical genetics PMID:23740823
- ATG1 (serine/threonine protein kinase ATG1): null, classical genetics, nitrogen starvation, levels of α-ketoglutarate are increased in the nitrogen-starved null cells relative to wt PMID:33397945

Phenotype: chemical compound accumulation: increased (2-oxoglutarate(2-))
Parent terms: is a chemical compound accumulation: increased
